nuclear glucocorticoid receptor activity
Mus musculus, Gene Ontology annotations

A nuclear receptor activity regulated by glucocorticoid binding and modulating the transcription of specific gene sets transcribed by RNA polymerase II.

Identifier: GO:0004883
Parent terms: is a nuclear steroid receptor activity
Aspect: molecular function
Evidence codes: IDA direct assay; IEA electronic annotation

Genes annotated directly (1):
- Nr3c1 (nuclear receptor subfamily 3, group C, member 1): enables, IDA PMID:15199138; IDA PMID:7914432; IDA (occurs in lymphocyte; occurs in spleen) PMID:9237103; IDA (occurs in lymphocyte; occurs in thymus) PMID:9237103; 2 more
